microRNA family: miR-582-5p
Species: Homo sapiens
Database: TargetScan Human 7.2
Method: predicted from conserved seed matches in 3' UTRs; 8mer sites are usually the strongest, then 7mer-m8 and 7mer-A1

Predicted targets whose best site is 7mer-a1 (175):
CHRAC1, USP38, ZSWIM5, MAFK, NACC1, RASAL2, HDGFL3, TSC22D1, TMEM132D, CASTOR2, LINC02898, SCRIB, RMND5A, MEF2D, MAP3K9, ST6GALNAC3, ZFP36L2, ADAM17, ELF5, PYGO1, SLC25A53, RTN2, JAK2, RAB39B, MFSD6,
CDKN1A, MBTPS2, SLC39A14, LSM14B, SATB1, LZIC, ARHGDIB, CDS2, TRAPPC8, IGF2R, SSH1, PTPN9, ANKRD17, RGMA, RASD2, STX7, REL, PSMB5, THBS1, PAX8, PPP1CB, THBS2, PHLDA1, RSBN1L, SRRM4,
TPRG1, SPCS3, CREB1, PLPPR5, PIP4P2, RAB21, MON2, DNAAF9, IDH2, CHSY1, SPRY3, CDC42EP3, CNOT7, FOXF1, SIM1, TBX20, SLC23A2, PMM2, PAPOLG, MTSS2, HSP90B1, BCLAF3, UGGT1, GOLGA1, PIP5K1C,
MEGF9, APP, SKP1, ANKRD52, MTMR2, ABI2, H2AZ2, QTMAN, NACC2, ZNF24, ZNRF3, CAMK2N1, SORBS1, SHISA6, RALGPS1, SAP30L, MPHOSPH9, HAPLN1, TES, PRRT4, SGK3, UBE2W, CSNK1A1, SPTBN1, DCP2,
ABCB11, ARSJ, PKNOX1, SLC7A2, PHF3, ANKRD11, MRGBP, RNF125, TRIM44, BRPF1, RASA1, FBXL3, NYAP2, THAP1, SHANK2, RAB11FIP1, C8orf44-SGK3, BRSK2, TULP4, SCAI, ITGB8, MED14, MTDH, MIER1, UBA6,
ZC3H11A, ZNF618, BDNF, CDH2, ACVR1B, NFASC, RMND5B, MBD2, ERLIN1, USP47, NRXN3, NSD1, TEAD1, TNIK, ARPC4, GET4, COX7C, GPSM2, IKZF4, TBC1D19, RAB11FIP4, SOX13, SESTD1, ZNF704, HNRNPK,
KPNA6, MSI1, TBX18, MLEC, PEX7, TGIF2, FBN1, KCNK12, DCAF10, RGS17, FZD4, CAV3, FAM168A, KCNN3, ATP1B2, DR1, TEX261, FAM204A, PURB, TECTA, ZKSCAN1, FAM199X, SH3PXD2A, SLC4A4, AFAP1

Predicted targets whose best site is 7mer-m8 (202):
ABTB2, ACVR2B, ADGRG1, ADGRL2, ADPGK, AFF3, AKIRIN2, AKT3, AMBRA1, ANGEL2, ANK1, ANKRD33B, ANKS1A, AP4E1, ARL8A, ATG7, ATP5MC3, ATRX, B3GAT1, B4GALT1, BAZ2B, BEND6, BICRA, BMPR1A, C11orf87,
CACNA1C, CACNA2D2, CAMK1D, CBX3, CCDC117, CDYL, CEP57, CEP57L1, CFAP418, CHD7, CKAP4, CSRNP2, DAG1, DCAF7, DDX3X, DENR, DLX5, DNAJC5, DPP8, DPYSL5, DYRK2, EBF3, EHMT1, ELOC, EMP2,
EMSY, ERMN, ETV1, FAM81A, FBXO11, FOSL2, FOXC1, GJA9, GMCL1, GPR62, GRAMD1B, GRID1, GTF2B, GUF1, HAPSTR1, HCN1, HIF1A, HIPK2, HMGB1, HMGB2, HMGB3, HMGCR, HNRNPA1, HNRNPDL, HNRNPR,
HNRNPU, HNRNPUL2, HOXA4, HOXD12, HSPH1, IPMK, IRAG1, KCND3, KCNQ3, KDM3A, KLF12, KLF15, KLHL28, KMT2D, KPNA2, KRAS, LDLRAD4, LGR4, LGR5, LMX1A, LPCAT3, LRCH4, LRP6, LRRC7, LRRTM3,
MAP2K4, MASTL, MCOLN2, MEIS1, MIDN, MKRN2, MOB1A, MSH6, MTCL2, MYCBP, MYLK, MYO10, MYO19, NADK2, NFAT5, NFIA, NOTCH1, NPAT, NRIP1, NUFIP2, OTUD7A, PBXIP1, PDE4A, PDE4D, PFKFB2,
PGAM1, PHACTR2, PHF13, PHF6, PISD, PLCG1, PLPP3, PMEPA1, POU2F2, PPARGC1B, PRDM16, PRICKLE1, PTPN11, PTPRU, RABEP1, RBFOX2, RBM15B, RBM7, RBMS1, RBMS2, RBMS3, REV1, ROCK1, RORA, RPS6KA3,
RSF1, RTN4RL1, SAMD12, SAP18, SCN1A, SCN4B, SEPTIN11, SESN3, SETD9, SHH, SLC29A4, SNX9, SORT1, SOX5, SPOCK1, SRGAP3, SRSF10, SS18, SSBP2, SSPN, STIM2, SUPT16H, TBL1X, TENM1, TMED7,
TMEM11, TOP1, TRERF1, TRIM24, TRIP11, TSLIG2, TSR2, TXNDC12, UBE2B, UNC119, USP24, USP49, VANGL2, VAV2, VLDLR, XPO4, XYLT1, ZBTB20, ZFAND5, ZFHX3, ZFHX4, ZFP30, ZNF292, ZNF436-AS1, ZNF532,
ZNF609, ZNF641

Predicted targets whose best site is 8mer (260):
AAK1 ABCC8 ABHD2 ACSL6 ADAMTS5 AGPS AKAP13 ANKRD1 ANKRD44 AP1S1 APC AQP2 AQP4 ATF2 ATP10D ATP5F1E AZIN1 B3GALNT2 BCL11B BMP10 BTAF1 BZW1 C17orf75 C1orf21 C6orf141
C8orf88 CAMSAP2 CAND1 CCDC178 CCDC71L CCN3 CCNJ CD81 CDKN2B CELF2 CENPP CEP104 CHODL CMIP CNST CNTNAP5 COG3 COL5A1 COQ10B CPD CPNE8 CREBZF CREM CRISPLD1 CSMD1
CTH CXXC4 CYBRD1 DAB2IP DGKI DMD DYNC1LI1 EIF4E EIF4G2 EIF5B ELAVL3 ELF1 EPC2 EPS8 ERO1A ESRP1 ETFDH EWSR1 FAM168B FAM171B FAM91A1 FBXO32 FBXO33 FBXO45 FGF9
FHIP2A FIRRM FMC1-LUC7L2 FOXG1 FOXO1 FOXP1 FOXP2 FRMD4A FRMD6 FSTL1 FZD2 FZD3 G3BP1 GAN GLI3 GNAQ GOLGB1 GPATCH2 GPCPD1 GPR135 GPR34 GPX8 GREB1 GRID2 GRIP1
GRM5 GSDME GSK3B HDIP1 HMGA2-AS1 HNF4G HNRNPA3 HS6ST2 IKZF1 IL1RAPL1 INSIG2 IPO7 IQCJ-SCHIP1 IQSEC1 ITSN1 JAKMIP2 JAM3 KAT6B KCMF1 KCNAB3 KCNB1 KIAA1671 KIF13A KMT2E KPNA5
KRR1 LARP4 LPAR1 LPGAT1 LRIG2 LSM11 LSM14A LUC7L2 MAEA MAP3K1 MAP7D1 MAPK14 MAPRE1 MARK1 MBNL3 METAP1 MEX3B MINDY2 MINDY3 MITF MLLT3 MSRB3 MXD1 MYO9B MYT1L
NAA15 NCAM2 NCK1 NCKAP1 NDFIP1 NFIB NOVA1 NPAS3 NR5A2 NREP NRP1 NUDT10 OGA PARD6B PAXBP1 PCDH11Y PCF11 PDE7A PERP PEX5 PGAP1 PLEKHM3 PLXNA2 PPIH PPIP5K2
PPP2R5A PPP4R3B PPP6C PPTC7 PRDM12 PRKACB PTPRG PTPRJ PTPRK PURG RAB11A RALGAPB RASA2 RASL11B RHOQ RICTOR RIMKLA RNF135 ROBO2 RTN4 RUNX2 RUNX3 SCHIP1 SCO1 SENP2
SERINC3 SETBP1 SFPQ SHROOM3 SLAIN1 SLC16A1 SLC20A2 SLC2A13 SLC35A2 SLC38A2 SLC44A1 SLC4A8 SLC8A1 SMC3 SNN SNTB2 SOX9 SPAG9 SPTLC2 SRSF1 STARD13 STEAP2 STRN3 TAOK1 TBL1XR1
TCF12 TCF4 TENT4B TET3 TIMM23 TLX2 TMOD1 TMPRSS2 TNKS2 TSC22D2 TSHZ2 TTBK2 TTK UBE2D3 UBE2E1 UBE2H UBE2V2 UBR5 UPRT VANGL1 VPS13D VSX2 VWC2L WAC XKRX
YTHDF3 YWHAZ ZBTB10 ZBTB41 ZC3H12B ZEB2 ZMAT3 ZMYM2 ZNF148 ZNF804A
